Necrotizing myopathy
Homo sapiens, Human Phenotype Ontology gene annotations

Identifier: HP:0008978
Parent terms: is a Myopathy

Genes with this phenotype in their diseases (4):
- VCP (valosin containing protein): Adult-onset distal myopathy due to VCP mutation (ORPHA:329478, frequent)
- TTN (titin): Hereditary myopathy with early respiratory failure (ORPHA:178464, frequent)
- RYR1 (ryanodine receptor 1): Malignant hyperthermia of anesthesia (ORPHA:423, occasional)
- CACNA1S (calcium voltage-gated channel subunit alpha1 S): Malignant hyperthermia of anesthesia (ORPHA:423, occasional)
